Relations of Saccharomyces cerevisiae ATG12 in curated interaction databases, through Pathway Commons

ATG12 interacts with AAC1 (IntAct/BioGRID) [PMID 11805837]; ATG10 (IntAct/BioGRID) [PMID 10508157, 14690591]; ATG3 (IntAct/BioGRID) [PMID 10688190, 14690591, 17986448]; ATG5 (IntAct/BioGRID) [PMID 9759731, 10406794, 10688190, 11139573, 11149920, 11283351 and 4 more]; ATG7 (IntAct/BioGRID) [PMID 10233150, 10688190, 11139573, 11283351, 12965207]; CCR4 (BioGRID) [PMID 29158339]; CDC37 (BioGRID) [PMID 24452458]; CHC1 (IntAct) [PMID 11805837]; COG2 (BioGRID) [PMID 20065092]; CPA2 (IntAct/BioGRID) [PMID 11805837]; DDI1 (IntAct) [PMID 14690591]; KNS1 (IntAct) [PMID 14690591]; LEO1 (IntAct) [PMID 14690591]; MED1 (IntAct) [PMID 14690591]; MED7 (IntAct) [PMID 14690591]; NAB2 (BioGRID) [PMID 19840948]; NRP1 (IntAct) [PMID 14690591]; PMS1 (IntAct) [PMID 14690591]; PRB1 (IntAct/BioGRID) [PMID 11805837]; RAD18 (IntAct) [PMID 14690591]; RPN1 (IntAct/BioGRID) [PMID 11805837]; SSA1 (IntAct) [PMID 19536198]; SSA2 (IntAct) [PMID 19536198]; STN1 (IntAct) [PMID 14690591]; TIF1 (IntAct/BioGRID) [PMID 11805837].
ATG12 interacts with UGP1 (IntAct) [PMID 11805837].
ATG12 is in a complex with ATG5 (IntAct) [PMID 14681455, 20056399].